Relations of Homo sapiens DTYMK in curated interaction databases, through Pathway Commons

DTYMK interacts with ALPI (BioGRID) [PMID 33961781]; ATP6AP2 (BioGRID) [PMID 26344197]; BBS1 (BioGRID) [PMID 33961781]; CDC5L (IntAct/BioGRID) [PMID 20467437]; CDK9 (BioGRID) [PMID 17643375]; CFTR (IntAct) [PMID 36012204]; CHCHD4 (BioGRID) [PMID 33961781]; DLD (IntAct/BioGRID) [PMID 29128334]; DNAJB6 (BioGRID) [PMID 33961781]; GIP (BioGRID) [PMID 33961781]; GPR45 (BioGRID) [PMID 33961781]; HBS1L (BioGRID) [PMID 33961781]; HRAS (IntAct/BioGRID) [PMID 34591612]; HSD17B7 (IntAct/BioGRID) [PMID 21988832]; HSPA1A (BioGRID) [PMID 32687490]; HSPA1B (BioGRID) [PMID 32687490]; HSPA7 (BioGRID) [PMID 32687490]; HSPA8 (BioGRID) [PMID 32687490]; IL12RB1 (BioGRID) [PMID 33961781]; LRRK2 (IntAct) [PMID 31046837]; MAPK6 (IntAct/BioGRID) [PMID 26972000]; MEPCE (BioGRID) [PMID 17643375]; MFSD4A (BioGRID) [PMID 33961781]; MOV10 (BioGRID) [PMID 22658674]; NAAA (BioGRID) [PMID 33961781].
DTYMK interacts with NUP43 (BioGRID) [PMID 32344865]; PCMT1 (IntAct/BioGRID) [PMID 26186194, 28514442, 33961781]; PLEKHA4 (BioGRID) [PMID 31091453]; POU5F1 (BioGRID) [PMID 26186194]; PRKN (BioGRID) [PMID 35256949, 35509820, 35987950]; RASL11A (BioGRID) [PMID 33961781]; RPN2 (BioGRID) [PMID 36168628]; S100A6 (BioGRID) [PMID 33961781]; TIPARP (BioGRID) [PMID 35439318]; TOMM70 (IntAct) [PMID 36217030]; TRIM67 (BioGRID) [PMID 36215168]; VHL (IntAct) [PMID 17353931]; ZRANB1 (BioGRID) [PMID 35944360].